Golgi apparatus
Rattus norvegicus, Gene Ontology annotations

A membrane-bound cytoplasmic organelle of the endomembrane system that further processes the core oligosaccharides (e.g. N-glycans) added to proteins in the endoplasmic reticulum and packages them into membrane-bound vesicles. The Golgi apparatus operates at the intersection of the secretory, lysosomal, and endocytic pathways.

Identifier: GO:0005794
Synonyms: Golgi complex
Parent terms: is a intracellular membrane-bounded organelle; part of cytoplasm; part of endomembrane system
Child terms with annotated genes: Golgi membrane (592); GARP complex (5); Golgi lumen (17); cis-Golgi network (55); COG complex (10); COPI vesicle coat (12); clathrin coat of trans-Golgi network vesicle (17); Ric1-Rgp1 guanyl-nucleotide exchange factor complex (2); Golgi apparatus subcompartment (367); postsynaptic Golgi apparatus (10); TRAPPII protein complex (6); TRAPPIII protein complex (3)
Aspect: cellular component
Further genes annotated only to more specific terms: 352
Evidence codes: EXP inferred from experiment; IBA biological aspect of ancestor; IDA direct assay; IEA electronic annotation; IMP mutant phenotype; ISO sequence orthology; ISS sequence or structural similarity; NAS non-traceable author statement; TAS traceable author statement

Genes annotated directly (109):
- Pdyn (prodynorphin): located in, IDA PMID:16966485
- Pde4dip (phosphodiesterase 4D interacting protein): is active in, IBA | located in, EXP PMID:11134006; IEA; ISO
- Copb1 (coat protein complex I subunit beta 1): located in, IDA PMID:15728249; IEA; ISO
- Sost (sclerostin): located in, IDA PMID:17696759
- Arf6 (ARF GTPase 6): is active in, IEA; ISO | located in, IEA
- Slc35d2 (solute carrier family 35 member D2): is active in, IEA; ISO | located in, ISO
- Gja1 (gap junction protein, alpha 1): located in, IDA PMID:18162583; IEA; ISO
- Gpr108 (G protein-coupled receptor 108): is active in, IBA; ISO | located in, ISS; IEA; ISO
- Pdcd10 (programmed cell death 10): located in, IDA PMID:20332113; ISO
- Pi4kb (phosphatidylinositol 4-kinase beta): is active in, ISO | located in, EXP PMID:19458041; EXP PMID:8973579; IEA; ISO
- Aco1 (aconitase 1): located in, IDA PMID:16144863; ISO
- Ftcd (formimidoyltransferase cyclodeaminase): located in, EXP PMID:12160147; EXP PMID:9677387; IEA; ISO
- Akr7a2 (aldo-keto reductase family 7, member A2): is active in, IBA | located in, IDA PMID:12071861
- Large1 (LARGE xylosyl- and glucuronyltransferase 1): is active in, IBA; IEA; ISO | located in, ISO
- Rabac1 (Rab acceptor 1): is active in, IBA | located in, EXP PMID:10751420; EXP PMID:11096102; EXP PMID:12107180; IEA; 1 more
- Ptgds (prostaglandin D2 synthase): located in, IDA PMID:11058225; ISS; IEA
- Chrna3 (cholinergic receptor nicotinic alpha 3 subunit): located in, EXP PMID:19474315; IEA
- Elmod1 (ELMO domain containing 1): is active in, IBA; IEA; ISO
- Obsl1 (obscurin like cytoskeletal adaptor 1): located in, ISS (part of cerebellar granule cell); IEA; ISO
- Cpq (carboxypeptidase Q): located in, IDA PMID:22127294; IEA; ISO
- Map2k2 (mitogen activated protein kinase kinase 2): located in, TAS PMID:19565474; ISO
- Chst7 (carbohydrate sulfotransferase 7): is active in, IEA; ISO | located in, IEA
- Cav2 (caveolin 2): is active in, IBA | located in, IDA PMID:18162583
- Akr7a3 (aldo-keto reductase family 7 member A3): is active in, IBA | located in, IDA PMID:12071861
- Mapk3 (mitogen activated protein kinase 3): located in, TAS PMID:19565474; IEA
- Trpm4 (transient receptor potential cation channel, subfamily M, member 4): located in, IDA PMID:19945433; IEA; ISO
- Cul7 (cullin 7): is active in, IBA | located in, IDA (part of cerebellar granule cell) PMID:21572988; IEA; ISO
- Fut1 (fucosyltransferase 1): is active in, IBA; ISO
- Camsap2 (calmodulin regulated spectrin-associated protein family, member 2): colocalizes with, ISS; IEA | located in, IEA; ISO
- Elmod3 (ELMO domain containing 3): is active in, IBA; ISO
- Ppt1 (palmitoyl-protein thioesterase 1): located in, ISS; IEA; ISO; ISS PMID:8895569
- Gbp2 (guanylate binding protein 2): is active in, ISS; ISO | located in, ISO
- Cav1 (caveolin 1): is active in, IBA | located in, IDA PMID:18162583; ISO
- Gkap1 (G kinase anchoring protein 1): located in, IEA; ISS; ISO
- Mob4 (MOB family member 4, phocein): located in, IDA PMID:11872741; ISO
- Mta1 (metastasis associated 1): located in, EXP PMID:10393810; IEA
- Rab8a (RAB8A, member RAS oncogene family): colocalizes with, IDA PMID:15837803 | located in, ISS; IEA; ISO
- Galnt1 (polypeptide N-acetylgalactosaminyltransferase 1): colocalizes with, IEA | is active in, IBA | located in, ISO
- Chpf2 (chondroitin polymerizing factor 2): is active in, IEA; ISO | located in, IEA
- Cdc50a (cell division cycle 50 P4-ATPase accessory subunit A): is active in, IBA | located in, ISS; IEA
- Gosr1 (golgi SNAP receptor complex member 1): located in, IDA PMID:15728249; ISO
- B4galnt1 (beta-1,4-N-acetyl-galactosaminyl transferase 1): located in, IDA PMID:3140234
- Rnpep (arginyl aminopeptidase): located in, NAS PMID:9405297
- B3gat2 (beta-1,3-glucuronyltransferase 2): is active in, IDA PMID:16543228
- Hpd (4-hydroxyphenylpyruvate dioxygenase): located in, IDA PMID:12867153
- Fam20a (FAM20A, golgi associated secretory pathway pseudokinase): colocalizes with, IBA; IEA | located in, IEA; ISO
- Sting1 (stimulator of interferon response cGAMP interactor 1): is active in, ISO | located in, IEA; ISO
- Sec14l1 (SEC14-like lipid binding 1): colocalizes with, IEA | located in, IEA; ISO
- Dnmbp (dynamin binding protein): located in, IDA PMID:14506234
- Rab29 (RAB29, member RAS oncogene family): located in, IDA PMID:23395371; IEA; ISO
- Dnm3 (dynamin 3): located in, EXP PMID:9725914; IEA
- Yif1b (Yip1 interacting factor homolog B, membrane trafficking protein): located in, IDA PMID:26077767; ISO
- Prkd1 (protein kinase D1): located in, IEA; ISO | part of, IEA
- Gorasp2 (golgi reassembly stacking protein 2): is active in, IBA | located in, IDA PMID:11739401; ISS; IEA; ISO
- Ext1 (exostosin glycosyltransferase 1): is active in, IBA; IEA; ISO | located in, IEA; ISO
- Drd4 (dopamine receptor D4): located in, IDA PMID:11902112
- Slc30a7 (solute carrier family 30 member 7): is active in, IBA | located in, TAS PMID:17720550; IEA; ISO
- Atp7a (ATPase copper transporting alpha): located in, IDA PMID:15634787; IEA; ISO
- Zdhhc18 (zDHHC palmitoyltransferase 18): is active in, ISS; IBA; ISO | located in, ISO
- Slc35a4 (solute carrier family 35, member A4): located in, IDA PMID:12124754
- Prkce (protein kinase C, epsilon): colocalizes with, ISS | located in, ISO
- Lrp6 (LDL receptor related protein 6): colocalizes with, IEA | located in, ISO
- Mapk1 (mitogen activated protein kinase 1): located in, TAS PMID:19565474; IEA
- Map6 (microtubule-associated protein 6): located in, IDA PMID:28521134; IEA; ISO
- Slc2a13 (solute carrier family 2 member 13): located in, IDA (part of neuron) PMID:19607714
- Ptprn (protein tyrosine phosphatase, receptor type, N): located in, IDA PMID:8641276
- Adcy3 (adenylate cyclase 3): located in, IDA PMID:15705663; IEA
- Ago2 (argonaute RISC catalytic component 2): located in, IDA PMID:11553639
- Gper1 (G protein-coupled estrogen receptor 1): is active in, IBA | located in, IDA PMID:22919059; ISS; IEA; ISO
- Mmgt2 (membrane magnesium transporter 2): located in, ISS
- Fam20b (FAM20B, glycosaminoglycan xylosylkinase): colocalizes with, IBA | located in, IEA; ISO
- Mmd (monocyte to macrophage differentiation-associated): located in, ISO | part of, IEA
- Fbxw8 (F-box and WD repeat domain containing 8): located in, IDA (part of cerebellar granule cell) PMID:21572988; IEA; ISO
- Nlgn1 (neuroligin 1): located in, IDA (part of hippocampal neuron) PMID:15519238
- Cpe (carboxypeptidase E): located in, IDA PMID:19166515; ISO
- Slc30a6 (solute carrier family 30 member 6): is active in, IBA | located in, IDA PMID:11997387; IEA; ISO
- Ncs1 (neuronal calcium sensor 1): located in, EXP PMID:11526106; IEA; ISO
- Ext2 (exostosin glycosyltransferase 2): is active in, IBA; IEA; ISO | located in, IEA; ISO
- Golga2 (golgin A2): located in, IDA PMID:21471008; IDA PMID:23444373; IDA PMID:8315394; IEA; 1 more
- Gabarapl1 (GABA type A receptor associated protein like 1): located in, EXP PMID:16650615; IEA
- Lyset (lysosomal enzyme trafficking factor): is active in, IEA; ISO | located in, IEA; ISO
- Gbf1 (golgi brefeldin A resistant guanine nucleotide exchange factor 1): is active in, IEA; ISO | located in, IEA; ISO
- Glce (glucuronic acid epimerase): is active in, IBA; ISO | located in, IEA; ISO
- Atl1 (atlastin GTPase 1): located in, IDA PMID:16537571
- A3galt2 (alpha 1,3-galactosyltransferase 2): is active in, IBA | located in, IDA PMID:17206613
- B4galt3 (beta-1,4-galactosyltransferase 3): is active in, IBA; IEA; ISO | located in, IEA; ISO
- Dnm1 (dynamin 1): located in, EXP PMID:9725914; IEA
- Stk16 (serine/threonine kinase 16): is active in, IBA | located in, ISS; IEA
- Tmed3 (transmembrane p24 trafficking protein 3): is active in, IBA | located in, IDA PMID:11739402; IEA; ISO
- Slc35a2 (solute carrier family 35 member A2): located in, ISO | part of, IEA
- Cul3 (cullin 3): is active in, IEA; ISO | located in, ISS; IEA; ISO
- Actl7a (actin-like 7a): colocalizes with, ISS | located in, ISS; IEA; ISO
- Syt4 (synaptotagmin 4): located in, IDA (part of hippocampal neuron) PMID:10646502; IDA PMID:16618809; IDA (part of striatum) PMID:26750488; IEA; 1 more
- Ttc3 (tetratricopeptide repeat domain 3): located in, EXP PMID:24695496; IEA
- Cacfd1 (calcium channel flower domain containing 1): located in, EXP PMID:28414717; IEA
- Clcc1 (chloride channel CLIC-like 1): located in, IMP PMID:11279057
- Rab6a (RAB6A, member RAS oncogene family): is active in, IBA | located in, IDA PMID:11062069; ISS; ISO
- Copb2 (coat protein complex I subunit beta 2): located in, IDA PMID:15728249; IEA; ISO
- Zdhhc3 (zDHHC palmitoyltransferase 3): is active in, IBA; ISO | located in, IDA PMID:19596852; ISO
- Tmed2 (transmembrane p24 trafficking protein 2): is active in, IBA; ISO | located in, ISS; IEA; ISO
- Ubxn2a (UBX domain protein 2A): located in, EXP PMID:19474315; ISS; IEA; ISO
- Map2k1 (mitogen activated protein kinase kinase 1): located in, TAS PMID:19565474
- Agtr1a (angiotensin II receptor, type 1a): located in, IDA PMID:14559250
- B3gat1 (beta-1,3-glucuronyltransferase 1): is active in, IDA PMID:16543228
- Atp1a1 (ATPase Na+/K+ transporting subunit alpha 1): located in, IDA PMID:18768923
- Optn (optineurin): is active in, IBA | located in, IDA PMID:15837803; ISS; IEA; ISO
- Axin1 (axin 1): colocalizes with, IDA PMID:16890161
- Ndst2 (N-deacetylase and N-sulfotransferase 2): is active in, IBA; ISO | located in, IEA; ISO
- Vps45 (vacuolar protein sorting 45 homolog): located in, IDA PMID:9243506; IEA

Genes annotated directly: located in, IEA (158):
Ap4m1, Cts7l1, Slc39a9, Cerk, Fzd8, Gdi1, Ap4b1, Becn1, Trappc1, Elapor1, Rab38, Tsnax, Fkbp11, Plekhj1, Aqp2, Phtf1, Tmem79, Scamp5, LOC102553848, Ccdc88b, Col20a1, Tmem45b, Ap1s3, Trappc5, Ap3s1,
Caln1, Nsg1, M6pr, Gabarapl4, Slc39a7, Ap1g2, Ap3s2, Mroh4, ENSRNOG00000067941, Ncoa7, Yipf6, Atp11b, Apoa5, Vamp9, Slc24a5, AC105531.1, Otof, Trappc3, Osbpl11, Slc11a2, Yipf4l1, Ap3d1, ENSRNOG00000062839, Cabp7, Sulf1,
Mmp24, Kdelr2, Stmn2, Clvs1, Llgl1, AABR07043897.1, Cd36l2, Mcfd2, Cptp, Plekha8, Gkn1, Azin2, Kdelr3, Nme4, Rnf122, Vps41, Esr1, Trappc2l, Sod3, Ptgfrn, Arl5c, Gfra1, Rab32, Hck, Capn8,
Vamp5, Fer1l6, Msln, Atp9b, Rab14, Baiap3, Ubxn2b, ENSRNOG00000063798, Fgfr2, Sec22b, Prss59, Necab3, Kif20a, Chac1, Asap2, Scyl2, Pheta1, Pheta2, Ap3b2, Atp9a, LOC102549158, Eipr1, Usp6nl, Scamp1, Prkd3,
Synrg, Pla2g5, Trappc3l, Clec18a, Ergic3, Pcsk1n, Ganab, Tmem230, Relch, Dhh, Ldc1, Trappc10, ENSRNOG00000064148, Ocrl, Pcsk7, Rab30, Parp12, Fat2, Pacs1, Oxr1, Clvs2, Prkd2, Pik3c2a, Tvp23a, Ap3m2,
Sh3rf1, Trip10, Ap3m1, Arfgap1, Ap4e1, AABR07026291.1, Wdr11, Ap1m1, Lgr5, Tepsin, Rab11fip3, Coq6, Yipf7, Atp2c2, Ticam2, Trappc6a, Snx1, Trappc6b, Mtus1, Fibin, Retreg1, Rab21, Ihh, Bet1, Hs3st4,
LOC134484162, Sulf2, Stmn4, Syt11, Plk3, AABR07071244.1, Ap3b1, Pi4k2a

Genes annotated directly: located in, IEA; ISO (232):
Rnf125, Fgfrl1, Rasef, Rab3gap1, Copa, Mgat5b, Strn3, Cep57, Zdhhc13, St8sia3, Stmn3, Creb3l4, Trip11, Olfm3, Plekhm3, Gcc2, Kcnip3, Rab31, Prmt5, Blzf1, Agtrap, Dhx58, Klhl20, Qpctl, Abca1,
Slc35g2, Slc35c2, Efhd1, Arfgef2, Pofut2, Pkhd1, Gigyf2, Npy, Tgoln2, Rnf144a, Pskh1, Pmel, Tlr6, Gga2, Gak, Ap1b1, Nipal1, Usp33, Golgb1, Chst2, Vcam1, Psen2, Arfgap3, Gfy, Slc30a10,
Bok, Fcmr, Stx6, Golph3, Clint1, Birc6, Csnk1d, Cts7, Ift20, Dram2, Abca7, Dkk2, Arcn1, Nucb1, Rabgap1l, Nudt18, B3gat3, Unc50, Rpgr, Mon2, Pof1b, Tango2, Rabl3, Gask1a, Pkd1,
Atp8a2, Qsox2, Bet1l, Tbc1d23, Golga3, Scly, Tlr1, Arhgef2, Rab20, Arf3, Psenen, Gga1, Yif1a, Vps54, Nos3, Furin, Atp8b4, Yipf4, Hhat, Phex, Cert1, Atp8b2, Cd74, Cant1, Yipf5,
Slc6a4, Manea, Ap1ar, Spp1, Plekha3, Syndig1l, Qsox1, Clspn, Ntn3, Gba1, Scyl3, Clasp1, Arf1, Kdelr1, Capn2, Scamp2, Hid1, Spata16, Lmtk2, Fgd1, St3gal1, Lman2, Slc26a11, Bst2, Gdi2,
Mpl, Ccdc91, Syt1, Vps51, Pkmyt1, Osbp, Rab2b, Birc7, Wipi1, Scoc, Arap1, Rer1, Kifap3, Creld2, Apbb2, Hepacam2, Rhbdd2, Sec16a, Hook3, Bcl9, Lman2l, Tmem115, Mphosph9, Cntnap2, Golph3l,
Dynlt1, Bsdc1, Ap1s1, Cdh1, Cbl, Lactb2, Mlana, Tmbim1, Nmt2, Ap1g1, Spag17, Pkdcc, Slc35e1, Golm2, Atp8a1, Rapsn, Wwox, Nucb2, Angptl3, Copg1, Ctla4, Mydgf, Apba1, Zfyve1, Nedd4l,
Lyn, Lrrc4, Itga5, Ggnbp1, Myo6, Ergic2, Fez1, Nedd9, Fam20c, Perp, Man1a2, Dennd4b, Man1a1, Nsg2, Npc1, Kiaa0319l, Dusp26, Tbc1d14, Extl3, Gnptg, Garin4, Rp2, Trappc11, Postn, Aplp1,
Creg2, Selenom, Slc35b2, Ap1s2, B4galt7, Vps53, Il17rd, Apc2, Igf2r, Slc35b4, Tvp23b, Ift74, Stk26, Atp7b, Dpy30, Gga3, Slc9a8, Lipg, Dbi, Vps52, Mboat4, Lrba, Arfgef1, Lztr1, Tmc8,
Napg, Stc2, Rhobtb3, Fhdc1, Galnt2, Sart1, Stx16

Genes annotated directly: is active in, IBA | located in, IEA; ISO (51):
- Arfrp1 (ARF related protein 1)
- Arhgap21 (Rho GTPase activating protein 21)
- B4galnt3 (beta-1,4-N-acetyl-galactosaminyl transferase 3)
- B4galt2 (beta-1,4-galactosyltransferase 2)
- B4galt4 (beta-1,4-galactosyltransferase 4)
- B4galt5 (beta-1,4-galactosyltransferase 5)
- B4gat1 (beta-1,4-glucuronyltransferase 1)
- C1h11orf24 (similar to human chromosome 11 open reading frame 24)
- Clcn5 (Cl-/H+ antiporter 5)
- Cog1 (component of oligomeric golgi complex 1)
- Cst7 (cystatin F)
- Entpd6 (ectonucleoside triphosphate diphosphohydrolase 6)
- Faim2 (Fas apoptotic inhibitory molecule 2)
- Galnt6 (polypeptide N-acetylgalactosaminyltransferase 6)
- Gask1b (golgi associated kinase 1B)
- Gcc1 (GRIP and coiled-coil domain containing 1)
- Gnptab (N-acetylglucosamine-1-phosphate transferase subunits alpha and beta)
- Golga1 (golgin A1)
- Golga4 (golgin A4)
- Gopc (golgi associated PDZ and coiled-coil motif containing)
- Gosr2 (golgi SNAP receptor complex member 2)
- Grina (glutamate ionotropic receptor NMDA type subunit associated protein 1)
- Ift57 (intraflagellar transport 57)
- Malrd1 (MAM and LDL receptor class A domain containing 1)
- Mosmo (modulator of smoothened)
- Osbpl9 (oxysterol binding protein-like 9)
- Prkn (parkin RBR E3 ubiquitin protein ligase)
- Rab27a (RAB27A, member RAS oncogene family)
- Rab27b (RAB27B, member RAS oncogene family)
- Rab33b (RAB33B, member RAS oncogene family)
- Scrg1 (stimulator of chondrogenesis 1)
- Slc30a1 (solute carrier family 30 member 1)
- Slc30a5 (solute carrier family 30 member 5)
- Sorl1 (sortilin related receptor 1)
- Stk25 (serine/threonine kinase 25)
- Syap1 (synapse associated protein 1)
- Tmed1 (transmembrane p24 trafficking protein 1)
- Tmed10 (transmembrane p24 trafficking protein 10)
- Tmed9 (transmembrane p24 trafficking protein 9)
- Tmf1 (TATA element modulatory factor 1)
- Trappc12 (trafficking protein particle complex subunit 12)
- Txndc8 (thioredoxin domain containing 8)
- Vamp7 (vesicle-associated membrane protein 7)
- Vti1a (vesicle transport through interaction with t-SNAREs 1A)
- Vti1b (vesicle transport through interaction with t-SNAREs 1B)
- Wdr44 (WD repeat domain 44)
- Yipf1 (Yip1 domain family, member 1)
- Yipf3 (Yip1 domain family, member 3)
- Ykt6 (YKT6 vesicular SNARE protein)
- Zdhhc22 (zDHHC palmitoyltransferase 22)
- Zfpl1 (zinc finger protein-like 1)

Genes annotated directly: is active in, IBA (63):
- Tmed6 (transmembrane p24 trafficking protein 6)
- Cdc50b (cell division cycle 50 P4-ATPase accessory subunit B)
- Tmem30c (transmembrane protein 30C)
- Tbc1d1 (TBC1 domain family member 1)
- Galnt9 (polypeptide N-acetylgalactosaminyltransferase 9)
- Rnf133 (ring finger protein 133)
- Abo2 (histo-blood group ABO system transferase 2)
- Extl1 (exostosin-like glycosyltransferase 1)
- Tpst2 (tyrosylprotein sulfotransferase 2)
- Galnt17 (polypeptide N-acetylgalactosaminyltransferase 17)
- Large2 (LARGE xylosyl- and glucuronyltransferase 2)
- Rab33a (RAB33A, member RAS oncogene family)
- Rab19 (RAB19, member RAS oncogene family)
- Sec1 (secretory blood group 1)
- Tmem87b (transmembrane protein 87B)
- Galntl6 (polypeptide N-acetylgalactosaminyltransferase-like 6)
- Galnt15 (polypeptide N-acetylgalactosaminyltransferase 15)
- Galnt18 (polypeptide N-acetylgalactosaminyltransferase 18)
- Sec23ip (SEC23 interacting protein)
- Glt6d1 (glycosyltransferase 6 domain containing 1)
- Galnt12 (polypeptide N-acetylgalactosaminyltransferase 12)
- Abo3 (histo-blood group ABO system transferase 3)
- Glt8d2 (glycosyltransferase 8 domain containing 2)
- ENSRNOG00000064080
- Plod1 (procollagen-lysine, 2-oxoglutarate 5-dioxygenase 1)
- Glt6d2 (glycosyltransferase 6 domain containing 2)
- Zdhhc24 (zDHHC palmitoyltransferase 24)
- Rab26 (RAB26, member RAS oncogene family)
- Mansc1 (MANSC domain containing 1)
- Tbc1d22a (TBC1 domain family, member 22a)
- Ggta1 (glycoprotein alpha-galactosyltransferase 1)
- Rab37 (RAB37, member RAS oncogene family)
- Galnt7 (polypeptide N-acetylgalactosaminyltransferase 7)
- Stk24 (serine/threonine kinase 24)
- Rnf149 (ring finger protein 149)
- Galnt10 (polypeptide N-acetylgalactosaminyltransferase 10)
- Wdr77 (WD repeat domain 77)
- Selenok (selenoprotein K)
- C1h19orf48 (similar to human chromosome 19 open reading frame 48)
- Mgat1 (alpha-1,3-mannosyl-glycoprotein 2-beta-N-acetylglucosaminyltransferase)
- Glt6d3 (glycosyltransferase 6 domain containing 3)
- St6gal1 (ST6 beta-galactoside alpha-2,6-sialyltransferase 1)
- Dynapl1 (dynactin associated protein-like 1)
- Galnt5 (polypeptide N-acetylgalactosaminyltransferase 5)
- Zdhhc25 (zinc finger, DHHC-type containing 25)
- Galnt16 (polypeptide N-acetylgalactosaminyltransferase 16)
- Ndst3 (N-deacetylase and N-sulfotransferase 3)
- Inpp5e (inositol polyphosphate-5-phosphatase E)
- Cept1 (choline/ethanolamine phosphotransferase 1)
- St6gal2 (ST6 beta-galactoside alpha-2,6-sialyltransferase 2)
- B4galt6 (beta-1,4-galactosyltransferase 6)
- Tmed11 (transmembrane emp24 protein transport domain containing 11)
- Tmbim7 (transmembrane BAX inhibitor motif containing 7)
- Tmed4 (transmembrane p24 trafficking protein 4)
- Tbc1d5 (TBC1 domain family, member 5)
- Glt8d1 (glycosyltransferase 8 domain containing 1)
- Ndst4 (N-deacetylase and N-sulfotransferase 4)
- Cdipt (CDP-diacylglycerol--inositol 3-phosphatidyltransferase)
- Plod2 (procollagen lysine, 2-oxoglutarate 5-dioxygenase 2)
- Rab11b (RAB11B, member RAS oncogene family)
- Galnt13 (polypeptide N-acetylgalactosaminyltransferase 13)
- Mbtps1 (membrane-bound transcription factor peptidase, site 1)
- Selenoi (selenoprotein I)

Genes annotated directly: located in, ISO (245):
Leprot, Ccdc186, Inpp5b, Gpr143, Abcg1, Pla2g12a, Cabp2, Gnai3, Hip1, Bicd2, Dysf, Slc22a13, Vps33b, Chic2, Psmg1, Rasgrp1, Arhgap32, Ppp1r15a, Atxn2, Ache, Acer2, Agbl4, Cog3, Fgfr3, Mapkap1,
Fgf22, Cel, Cxcl14, Jakmip2, Cabp1, Gpsm1, B2m, Tmem167b, Dnaaf6, Pcsk5, Sgsm3, Egfr, Cog8, Surf4, Tsc2, Nxpe1, Dennd5a, Has1, Creb3, Cubn, Tlr2, Slc38a10, Ccnb2, Slc1a6, Rab40c,
Pofut3, Sppl3, Opalin, Dync2h1, Gbp1, Ccni, Fem1a, Rnf115, Mpig6b, Adam19, Laptm4a, Htt, Dlg1, Tcp1, Ptch1, Galnt4, Nlrp5, Ccdc88a, Pld1, Stx12, Golm1, Aimp1, Vegfa, Klk11, Slc35c1,
Man2a1, Serinc3, Akap9, Fzd5, Gabarap, Pld6, Nras, Trim7, Fbxw7, Acbd3, Kif1c, Fam3c, Cyb5r2, Cripto, Rap2a, Tmem167a, Cst3, B4galt1, Fndc3a, Crhr2, Tmc6, Gcnt4, Smpd4, Fktn, Spire1,
Fam241a, Avpr1b, Rab7a, Inpp4b, Serpina1, Fgf3, Cerkl, Sfta2, Kifc3, Snx17, Slc50a1, Rho, Myo5a, Fam177a1, Ltbr, Apoh, Rusc1, Mgat2, Tnks, Aph1a, Pramex1, Dync2li1, Tmem130, Mppe1, Clec16a,
Slc35d4, Gimap7, Cog7, Myh9, Col26a1, Prcd, RT1-Bb, Sgms2, Fam174b, Yes1, Dse, Spint2, Has3, Ahsg, Tmem43, Cd247, Kdr, Zdhhc21, Colec10, Gla, Arfgap2, Emid1, Cope, Cog5, Aftph,
Smn1, Cln5, Ebag9, Rxylt1, Ccdc170, Paqr3, Gdf15, Cln3, Rab7b, Mmel1, Prkcd, Pnkd, Pex5, Apba2, Rab11fip5, Mink1, Shh, Lgi1, Rfk, Hfm1, Drd2, Stx5, Mtor, Arsl, Galt,
Gbp4, Tlcd3b, Tjap1, Pde3b, St8sia4, Serinc5, Zdhhc9, Bend5, Ndrg2, Kap, Rnf128, Tmbim4, Cd33, Uso1, Dop1a, Gnpnat1, Galnt3, Ccar1, Ca4, Slc35a3, Lrp2, Garin5a, Lman1, Lyz2, Enpp7,
Rnf24, Zdhhc8, Unc13b, Slc10a7, Rab13, Fut7, Sprr3, Xylt2, Masp2, Glg1, RT1-CE16, Tnfrsf10b, Ndfip2, Camkmt, Gdnf, S100a3, Sdf4, Pdxdc1, Smpd3, Raf1, Nedd4, Clu, Dennd4c, Vamp4, Vps13a,
Vipas39, Tgm4, Slc39a13, Sar1a, Slc35a1, Fam114a1, Heatr5b, Vgf, Prkg1, Acsl3, Cux1, Pllp, Fgf7, Irgm, Syne1, Apoe, Lax1, Fgfr4, Sun5, Atf6

Genes annotated directly: located in, ISS; IEA; ISO (78):
Mmgt1, Rsad2, Rab3b, P3h2, Vapb, Clasp2, Rab34, Pdgfra, Sgce, Kbtbd8, St8sia2, Garin1b, Cd36, Bace1, Macf1, Uba5, Pals1, Golga5, Calu, Bace2, Abcb6, Ldlr, Lpcat1, Hras, Gabarapl2,
Arf2, Ltap1, Zdhhc5, Mapre1, Picalm, Gnaq, Bpnt2, Grb2, Pde9a, Scyl1, Psen1, Srgn, Mapk8ip3, Tm9sf4, Arf5, Has2, Spef2, Garin1a, Tmem209, Proc, Arfip2, Dnm1l, Coro7, Ripor1, LOC134486712,
Lrpap1, Prrc1, Garin3, Atp8b1, Asap1, Gorab, Ncstn, Adrb2, Clic5, Gimap8, Cdk5rap2, Pitpnb, Lrrk2, Fut9, Angel1, Myo18a, Lfng, Mapk15, Cd36l1, Arf4, Atp2c1, Wls, Pcsk9, Cd14, Atg9a,
Prnp, Plpp3, Arfip1

Genes annotated directly: is active in, IBA | located in, IEA (7):
- Gpr107 (G protein-coupled receptor 107)
- Zdhhc23 (zDHHC palmitoyltransferase 23)
- Rab11a (RAB11a, member RAS oncogene family)
- Yipf2 (Yip1 domain family, member 2)
- B4galnt4 (beta-1,4-N-acetyl-galactosaminyl transferase 4)
- Rab18 (RAB18, member RAS oncogene family)
- Tmed5 (transmembrane p24 trafficking protein 5)

Genes annotated directly: is active in, IEA; ISO (8):
Dpagt1, Armh3, Timm50, Hs6st3, Hs2st1, Hs6st1, Tgds, Hs6st2

Genes annotated directly: is active in, ISO | located in, ISO (5):
- B3galt6 (Beta-1,3-galactosyltransferase 6)
- Fkrp (fukutin related protein)
- Gbp5 (guanylate binding protein 5)
- Smo (smoothened, frizzled class receptor)
- Usp32 (ubiquitin specific peptidase 32)

Genes annotated directly: is active in, IBA | located in, ISS; ISO (5):
- Clcn3 (Cl-/H+ antiporter 3)
- Parm1 (prostate androgen-regulated mucin-like protein 1)
- Sort1 (sortilin 1)
- Zdhhc12 (zDHHC palmitoyltransferase 12)
- Zdhhc7 (zDHHC palmitoyltransferase 7)

Genes annotated directly: is active in, IBA | located in, ISS; IEA; ISO (17):
Myoc, Gorasp1, App, Drc4, Mttp, Slc39a11, Arl1, Pxylp1, Tmem165, Zdhhc2, Dym, Rab43, Prepl, Tmed7, Rab1a, Rab10, Lysmd3

Genes annotated directly: is active in, IBA | located in, ISO (26):
- Abo (ABO, alpha 1-3-N-acetylgalactosaminyltransferase and alpha 1-3-galactosyltransferase)
- Aoc3 (amine oxidase, copper containing 3)
- Bicd1 (BICD cargo adaptor 1)
- Cep83 (centrosomal protein 83)
- Chpt1 (choline phosphotransferase 1)
- Dynap (dynactin associated protein)
- Fut2 (fucosyltransferase 2)
- Galnt11 (polypeptide N-acetylgalactosaminyltransferase 11)
- Golim4 (golgi integral membrane protein 4)
- Itm2b (integral membrane protein 2B)
- Itm2c (integral membrane protein 2C)
- Mgat5 (alpha-1,6-mannosylglycoprotein 6-beta-N-acetylglucosaminyltransferase)
- Ms4a4a (membrane spanning 4-domains A4A)
- Ndfip1 (Nedd4 family interacting protein 1)
- Nmnat2 (nicotinamide nucleotide adenylyltransferase 2)
- Pla2g4a (phospholipase A2 group 4A)
- Plod3 (procollagen-lysine, 2-oxoglutarate 5-dioxygenase 3)
- Rab1b (RAB1B, member RAS oncogene family)
- Rab2a (RAB2A, member RAS oncogene family)
- Rab6b (RAB6B, member RAS oncogene family)
- Slc29a3 (solute carrier family 29 member 3)
- Tmem87a (transmembrane protein 87A)
- Tpst1 (tyrosylprotein sulfotransferase 1)
- Zdhhc1 (zDHHC palmitoyltransferase 1)
- Zdhhc15 (zDHHC palmitoyltransferase 15)
- Zdhhc4 (zDHHC palmitoyltransferase 4)

Genes annotated directly: is active in, ISO | located in, IEA (4):
- Cideb (cell death-inducing DFFA-like effector b)
- Csgalnact1 (chondroitin sulfate N-acetylgalactosaminyltransferase 1)
- Hs3st1 (heparan sulfate-glucosamine 3-sulfotransferase 1)
- Trim3 (tripartite motif-containing 3)

Genes annotated directly: is active in, ISO (4):
- Chst3 (carbohydrate sulfotransferase 3)
- Uxs1 (UDP-glucuronate decarboxylase 1)
- Xylt1 (xylosyltransferase 1)
- Rbx1 (ring-box 1)

Genes annotated directly: is active in, IBA; IEA; ISO | located in, IEA (5):
Chpf Ndst1 Csgalnact2 Chsy3 Chsy1

Genes annotated directly: located in, ISS; ISO (18):
Adam10 Arl3 Asah2 Atp1a3 Cspg5 Emp2 Grn Litaf Napepld Pde2a Pick1 Plscr1 Rtn3 Sacm1l Slc16a13 Tm9sf2 Tpp1 Zdhhc17

Genes annotated directly: located in, ISS; IEA (5):
Ap1m2, Tenm2, Syn1, Cby1, Exoc3

Shown not to apply (11):
- Entpd5 (ectonucleoside triphosphate diphosphohydrolase 5): part of, ISO
- Trappc9 (trafficking protein particle complex subunit 9)
- Rab13 : located in, ISO
- Tmem192 (transmembrane protein 192): located in, ISO
- Tsc2 : located in, ISO
- Sgpp1 (sphingosine-1-phosphate phosphatase 1): located in, ISO
- Slc30a8 (solute carrier family 30 member 8): located in, ISO
- Acsbg1 (acyl-CoA synthetase bubblegum family member 1): located in, ISO
- Crhbp (corticotropin releasing hormone binding protein): located in, ISS; ISO
- Rubcn (rubicon autophagy regulator): located in, ISO
- Wdr81 (WD repeat domain 81): located in, ISO
